Organism: Homo sapiens
Source: Harmonizome dataset Reactome Pathways 2024
Set type: pathway
Association: protein-pathway associations from curated pathways
Measurement: association by literature curation

Genes (22):
FUT1, POFUT4, FUT7, ST3GAL4, FUT3, FUT6, POFUT3, RHD, B3GALT1, ST3GAL3, FUT2, RHCE, B3GALT5, B3GALT4, FUT9, B4GALNT2, ST3GAL6, ST6GALNAC6, B3GALT2, FUT5, ABO, FUT4

Gene set: Blood group systems biosynthesis
Link: https://reactome.org/PathwayBrowser/#/R-HSA-9033658
